# nuclear chromosome, telomeric region (GO:0000784)

Organism: Drosophila melanogaster
Source: FlyEnrichr library GO Cellular Component 2018
Set type: genes annotated to a Gene Ontology cellular component

Genes (16):
- Brca2 (BRCA2, DNA repair associated)
- cav (caravaggio)
- CG3815 (uncharacterized protein)
- ddbt (deadbeat)
- Dna2 (DNA replication helicase/nuclease 2)
- EndoGI (Endonuclease G inhibitor)
- Irbp (Inverted repeat-binding protein)
- Ku80 (Ku80)
- mre11 (meiotic recombination 11)
- nbs (nbs)
- Orc1 (Origin recognition complex subunit 1)
- rad50 (rad50)
- RPA1 (Replication protein A1)
- Snm1 (Snm1)
- Sse (Separase)
- SuUR (Suppressor of Under-Replication)
